Gene list: Tongue-tongue Muscle Cell
Species: Homo sapiens
Database: Enrichr library Tabula Sapiens
Set type: marker genes of a cell type
Resource: https://tabula-sapiens-portal.ds.czbiohub.org/

Genes (100):
- EEF1A1 (eukaryotic translation elongation factor 1 alpha 1)
- RPL36 (ribosomal protein L36)
- RPS3A (ribosomal protein S3A)
- FTH1 (ferritin heavy chain 1)
- RPS18 (ribosomal protein S18)
- RPS4X (ribosomal protein S4 X-linked)
- RPL8 (ribosomal protein L8)
- MT1M (metallothionein 1M)
- RPS19 (ribosomal protein S19)
- RPL34 (ribosomal protein L34)
- RPS6 (ribosomal protein S6)
- RPL11 (ribosomal protein L11)
- MT2A (metallothionein 2A)
- MT-ATP6 (mitochondrially encoded ATP synthase 6)
- MT-CO1 (mitochondrially encoded cytochrome c oxidase I)
- RPS7 (ribosomal protein S7)
- RPS9 (ribosomal protein S9)
- RPL5 (ribosomal protein L5)
- SPARCL1 (SPARC like 1)
- RPL14 (ribosomal protein L14)
- MT-CYB (mitochondrially encoded cytochrome b)
- APOE (apolipoprotein E)
- RPL26 (ribosomal protein L26)
- RPS15A (ribosomal protein S15a)
- TPT1 (tumor protein, translationally-controlled 1)
- RPL35 (ribosomal protein L35)
- RPS15 (ribosomal protein S15)
- RPS28 (ribosomal protein S28)
- MT-ND4 (mitochondrially encoded NADH dehydrogenase 4)
- RPS8 (ribosomal protein S8)
- RPL12 (ribosomal protein L12)
- MT-ND5 (mitochondrially encoded NADH dehydrogenase 5)
- RPL3 (ribosomal protein L3)
- RPL32 (ribosomal protein L32)
- MT-ND2 (mitochondrially encoded NADH dehydrogenase 2)
- BTG2 (BTG anti-proliferation factor 2)
- RPL35A (ribosomal protein L35a)
- APOC1 (apolipoprotein C1)
- RPL15 (ribosomal protein L15)
- RPL23A (ribosomal protein L23a)
- RPS24 (ribosomal protein S24)
- RPS27 (ribosomal protein S27)
- JUN (Jun proto-oncogene, AP-1 transcription factor subunit)
- RPL29 (ribosomal protein L29)
- CEBPD (CCAAT enhancer binding protein delta)
- RPL18 (ribosomal protein L18)
- RPL28 (ribosomal protein L28)
- RPL37 (ribosomal protein L37)
- NACA (nascent polypeptide associated complex subunit alpha)
- MT-ND3 (mitochondrially encoded NADH dehydrogenase 3)
- RPS23 (ribosomal protein S23)
- S100A6 (S100 calcium binding protein A6)
- RPL39 (ribosomal protein L39)
- FOSB (FosB proto-oncogene, AP-1 transcription factor subunit)
- PTMA (prothymosin alpha)
- RPLP2 (ribosomal protein lateral stalk subunit P2)
- RPLP1 (ribosomal protein lateral stalk subunit P1)
- FOS (Fos proto-oncogene, AP-1 transcription factor subunit)
- ZFP36 (ZFP36 zinc finger CCCH-type)
- RPL13A (ribosomal protein L13a)
- RPS2 (ribosomal protein S2)
- RPSA (ribosomal protein SA)
- MT-CO2 (mitochondrially encoded cytochrome c oxidase II)
- RPS11 (ribosomal protein S11)
- RPL30 (ribosomal protein L30)
- JUND (JunD proto-oncogene, AP-1 transcription factor subunit)
- MT1E (metallothionein 1E)
- RPLP0 (ribosomal protein lateral stalk subunit P0)
- RPL18A (ribosomal protein L18a)
- RPS21 (ribosomal protein S21)
- RPL7A (ribosomal protein L7a)
- RPL19 (ribosomal protein L19)
- MT-CO3 (mitochondrially encoded cytochrome c oxidase III)
- RPL21 (ribosomal protein L21)
- RPL9 (ribosomal protein L9)
- RPL6 (ribosomal protein L6)
- NNMT (nicotinamide N-methyltransferase)
- ACTG1 (actin gamma 1)
- RPS29 (ribosomal protein S29)
- FTL (ferritin light chain)
- RPS13 (ribosomal protein S13)
- RPL27A (ribosomal protein L27a)
- RPS16 (ribosomal protein S16)
- RACK1 (receptor for activated C kinase 1)
- FAU (FAU ubiquitin like and ribosomal protein S30 fusion)
- EIF1 (eukaryotic translation initiation factor 1)
- VIM (vimentin)
- UBA52 (ubiquitin A-52 residue ribosomal protein fusion product 1)
- MT1X (metallothionein 1X)
- IGFBP5 (insulin like growth factor binding protein 5)
- MT-ND1 (mitochondrially encoded NADH dehydrogenase 1)
- RPS3 (ribosomal protein S3)
- RPS14 (ribosomal protein S14)
- RPL37A (ribosomal protein L37a)
- RPL38 (ribosomal protein L38)
- RPL10A (ribosomal protein L10a)
- RPL41 (ribosomal protein L41)
- RPS5 (ribosomal protein S5)
- RPS20 (ribosomal protein S20)
- RPS27A (ribosomal protein S27a)
